GO term: stem cell population maintenance
Species: Mus musculus
Database: Gene Ontology annotations
Description: The process by which an organism or tissue maintains a population of stem cells of a single type. This can be achieved by a number of mechanisms: stem cell asymmetric division maintains stem cell numbers; stem cell symmetric division increases them; maintenance of a stem cell niche maintains the conditions for commitment to the stem cell fate for some types of stem cell; stem cells may arise de novo from other cell types.
Identifier: GO:0019827
Parent terms: is a multicellular organismal process; is a maintenance of cell number
Child terms with annotated genes: germ-line stem cell population maintenance (8); somatic stem cell population maintenance (49); neuronal stem cell population maintenance (28)
Aspect: biological process
Evidence codes: IBA biological aspect of ancestor; IDA direct assay; IEA electronic annotation; IEP expression pattern; IGI genetic interaction; IMP mutant phenotype; ISO sequence orthology; ISS sequence or structural similarity

Genes annotated directly (78):
- Apc (APC, WNT signaling pathway regulator): acts upstream of or within, IMP (occurs in bone marrow) PMID:18725524
- Arid1a (AT-rich interaction domain 1A): acts upstream of or within, IMP PMID:18448678
- Ascl2 (achaete-scute family bHLH transcription factor 2): involved in, IMP (part of intestinal crypt stem cell) PMID:25620640
- Bmpr1a (bone morphogenetic protein receptor, type 1A): acts upstream of or within, IMP PMID:17699604
- Bsx (brain specific homeobox): involved in, IBA
- Cdc73 (cell division cycle 73, Paf1/RNA polymerase II complex component): involved in, IMP PMID:19345177
- Crxos (cone-rod homeobox, opposite strand): involved in, IDA PMID:19800316; IDA PMID:20018908; IDA PMID:25817697; IDA PMID:22367590; 1 more
- Ctr9 (CTR9 homolog, Paf1/RNA polymerase II complex component): involved in, IMP PMID:19345177; IEA; ISO
- Ddx6 (DEAD-box helicase 6): acts upstream of or within, IMP (occurs in cerebral cortex) PMID:25456498
- Dicer1 (dicer 1, ribonuclease type III): acts upstream of or within, IMP (occurs in embryo) PMID:14528307
- Dis3l2 (DIS3 like 3'-5' exoribonuclease 2): involved in, IMP PMID:23594738
- Dppa2 (developmental pluripotency associated 2): acts upstream of or within, IMP PMID:19846433
- Eif4e (eukaryotic translation initiation factor 4E): acts upstream of or within, IGI with Eif4enif1 PMID:25456498; IMP PMID:25456498
- Eif4enif1 (eukaryotic translation initiation factor 4E nuclear import factor 1): acts upstream of or within, IGI with Eif4e (occurs in cerebral cortex) PMID:25456498
- Eomes (eomesodermin): acts upstream of or within, IMP PMID:20176728
- Esrrb (estrogen related receptor, beta): acts upstream of or within, IMP PMID:16518401; IMP PMID:16767105; IMP PMID:20720539; IMP PMID:21874018 | involved in, IDA PMID:18957414; IMP PMID:23169531; ISO
- Fgf4 (fibroblast growth factor 4): acts upstream of or within, IGI with Nodal PMID:15328412
- Fgfr1 (fibroblast growth factor receptor 1): involved in, ISO
- Fzd7 (frizzled class receptor 7): involved in, ISO
- Gnl3 (guanine nucleotide binding protein nucleolar 3): involved in, IEA; ISO
- Hesx1 (homeobox gene expressed in ES cells): acts upstream of or within, IMP (part of signal transduction) PMID:26188092
- Kdm4c (lysine (K)-specific demethylase 4C): acts upstream of or within, IGI with Nanog PMID:17938240
- Klf4 (Kruppel-like transcription factor 4 (gut)): acts upstream of or within, IDA (occurs in inner cell mass) PMID:15358627 | involved in, IDA PMID:19816951
- Leo1 (Leo1, Paf1/RNA polymerase II complex component): involved in, IMP PMID:19345177; IEA; ISO
- Lif (leukemia inhibitory factor): acts upstream of or within, IDA (occurs in inner cell mass) PMID:15358627; IGI with Socs3 (occurs in inner cell mass) PMID:15358627; IGI with Klf4 (occurs in inner cell mass) PMID:15358627 | involved in, IDA PMID:3143916
- Lin28a (lin-28 homolog A): involved in, IEA; ISO
- Lsm1 (LSM1 homolog, mRNA degradation associated): acts upstream of or within, IMP (occurs in cerebral cortex) PMID:25456498
- Med10 (mediator complex subunit 10): acts upstream of or within, IMP PMID:20720539
- Med12 (mediator complex subunit 12): acts upstream of or within, IMP PMID:20720539
- Med14 (mediator complex subunit 14): acts upstream of or within, IMP PMID:20720539
- Med15 (mediator complex subunit 15): acts upstream of or within, IMP PMID:20720539
- Med17 (mediator complex subunit 17): acts upstream of or within, IMP PMID:20720539
- Med21 (mediator complex subunit 21): acts upstream of or within, IMP PMID:20720539
- Med24 (mediator complex subunit 24): acts upstream of or within, IMP PMID:20720539
- Med27 (mediator complex subunit 27): acts upstream of or within, IMP PMID:20720539
- Med28 (mediator complex subunit 28): acts upstream of or within, IMP PMID:20720539
- Med30 (mediator complex subunit 30): acts upstream of or within, IMP PMID:20720539
- Med6 (mediator complex subunit 6): acts upstream of or within, IMP PMID:20720539
- Med7 (mediator complex subunit 7): acts upstream of or within, IMP PMID:20720539
- Mettl14 (methyltransferase 14, N6-adenosine-methyltransferase subunit): involved in, IMP PMID:24394384
- Mettl3 (methyltransferase 3, N6-adenosine-methyltransferase complex catalytic subunit): involved in, IMP PMID:24394384; IMP PMID:25456834; IMP PMID:25569111
- Mtf2 (metal response element binding transcription factor 2): involved in, IMP PMID:20144788; IEA
- Nanog (Nanog homeobox): acts upstream of or within, IMP PMID:12787504; IMP PMID:16767105; IDA PMID:16801560; IGI with Kdm4c PMID:17938240; 2 more | involved in, IEP PMID:15108323; IMP PMID:25825768; IBA
- Nfib (nuclear factor I/B): acts upstream of or within, IMP PMID:32393888
- Nfix (nuclear factor I/X): acts upstream of or within, IMP PMID:32393888
- Nipbl (NIPBL cohesin loading factor): acts upstream of or within, IMP PMID:20720539
- Nkap (NFKB activating protein): acts upstream of or within, IMP PMID:20610818
- Nodal (nodal growth differentiation factor): acts upstream of or within, IGI with Fgf4 (occurs in mural trophectoderm) PMID:15505202; IMP (occurs in embryo) PMID:16678814
- Obox1 (oocyte specific homeobox 1): involved in, IMP PMID:29033306
- Padi4 (peptidyl arginine deiminase, type IV): involved in, IMP PMID:24463520
- Paf1 (Paf1, RNA polymerase II complex component): involved in, IMP PMID:19345177
- Pelo (pelota mRNA surveillance and ribosome rescue factor): acts upstream of or within, IMP (occurs in extraembryonic endoderm) PMID:24835669
- Phf19 (PHD finger protein 19): involved in, IMP PMID:22438827; IEA
- Pou5f1 (POU domain, class 5, transcription factor 1): acts upstream of or within, IMP PMID:14502573; IMP PMID:16767105; IMP PMID:20720539; IMP (occurs in epiblast) PMID:9814708 | involved in, IMP PMID:23376973
- Pramel7 (PRAME like 7): acts upstream of or within, IDA PMID:21425410 | involved in, IDA PMID:28604677
- Prdm14 (PR domain containing 14): acts upstream of or within, IMP PMID:24268575
- Prdm16 (PR domain containing 16): acts upstream of or within, IGI with Mecom (occurs in brown adipocyte; occurs in brown fat) PMID:24703692; IMP (occurs in brown adipocyte; occurs in brown fat) PMID:24703692
- Rif1 (replication timing regulatory factor 1): acts upstream of or within, IMP PMID:16518401
- Rtf1 (RTF1, Paf1/RNA polymerase II complex component): involved in, IMP PMID:19345177; IEA; ISO
- Sall4 (spalt like transcription factor 4): acts upstream of or within, IMP PMID:20720539
- Setd1a (SET domain containing 1A): acts upstream of or within, IMP PMID:24550110
- Setd6 (SET domain containing 6): involved in, IDA PMID:23324626
- Smarca4 (SWI/SNF related, matrix associated, actin dependent regulator of chromatin, subfamily a, member 4): acts upstream of or within, IMP PMID:20176728
- Smc1a (structural maintenance of chromosomes 1A): acts upstream of or within, IMP PMID:20720539
- Smc3 (structural maintenance of chromosomes 3): acts upstream of or within, IMP PMID:20720539
- Smc5 (structural maintenance of chromosomes 5): acts upstream of or within, IMP (occurs in embryonic stem cell) PMID:26919979
- Sox2 (SRY (sex determining region Y)-box 2): acts upstream of or within, IMP PMID:16767105; IMP PMID:20720539 | involved in, IMP PMID:23169531
- Stag2 (STAG2 cohesin complex component): acts upstream of or within, IMP PMID:20720539
- Stat3 (signal transducer and activator of transcription 3): acts upstream of or within, IMP PMID:20720539; IMP PMID:21874018
- Tbx3 (T-box 3): acts upstream of or within, IMP (occurs in liver) PMID:18356246
- Tcf15 (transcription factor 15): involved in, IDA PMID:32669716
- Tcl1 (T cell lymphoma breakpoint 1): acts upstream of or within, IMP PMID:16767105
- Tet1 (tet methylcytosine dioxygenase 1): involved in, IMP PMID:19372391
- Tfap2c (transcription factor AP-2, gamma): acts upstream of or within, IDA PMID:20176728; IMP PMID:20176728
- Tpt1 (tumor protein, translationally-controlled 1): involved in, IMP PMID:21076177
- Trim8 (tripartite motif-containing 8): acts upstream of or within, IMP PMID:21689689
- Tut4 (terminal uridylyl transferase 4): involved in, ISS; ISO
- Zic3 (zinc finger protein of the cerebellum 3): involved in, IMP PMID:17267691

Further genes annotated to more specific terms (72):
Tcf7l1, Crebbp, Ldb2, Ss18, Pofut3, Cdkn2a, Rbpj, Dll1, Braf, Fgf10, Hmga2, Wnt7a, Yme1l1, Lrp5, Wdr62, Mapk8, Ldb1, Wdr47, Mmp24, Cdh2, Piwil2, Prrx1, Nog, Raf1, Spi1,
Bcl9l, Sall1, Vangl2, Zhx2, Foxo3, Mcph1, Tbx1, Gsdma3, Hook3, Fgfr3, Bcl9, Nr5a2, Yap1, Sfrp1, Zfp36l2, Cul4a, Ski, Six2, Wnt9b, Notch1, Jag1, Foxo1, Srrt, Klf10, Cdx2,
Nanos2, Prox1, Tcf7l2, Sct, Elf5, Jmjd1c, Kit, Igf2bp1, Hes5, Aspm, Sox4, Nr2e1, Lig4, Vps72, Fancc, Gata2, Sox9, Fancd2, Kat6a, Pcm1, Rest, Hes1
